Organism: Homo sapiens
Source: miEAA, NPInter mature

microRNAs (1):
hsa-miR-129-5p

microRNA set: RP5-1185I7.1
